Organism: Homo sapiens
Source: Gene Ontology annotations
Aspect: biological process
Evidence codes: IMP mutant phenotype

Genes annotated directly (1):
- BHMT (betaine--homocysteine S-methyltransferase): involved in, IMP PMID:10529246

GO term: 'de novo' L-methionine biosynthetic process
The chemical reactions and pathways resulting in the formation of L-methionine, the L-enantiomer of (2S)-2-amino-4-(methylsulfanyl)butanoic acid, from simpler components such as L-aspartate or L-homoserine. This process occurs in plants, bacteria, archae and fungi.
Identifier: GO:0071266
Synonyms: 'de novo' L-methionine anabolism; 'de novo' L-methionine biosynthesis; 'de novo' L-methionine formation; 'de novo' L-methionine synthesis
Parent terms: is a L-methionine biosynthetic process
